Disease: autosomal dominant intellectual developmental disorder 53
Species: Caenorhabditis elegans
Database: Alliance of Genome Resources disease annotations
Description: An autosomal dominant intellectual developmental disorder that has material basis in heterozygous mutation in the CAMK2A gene on chromosome 5q32.
Identifier: DOID:0080228
Synonyms: autosomal dominant mental retardation 53; INTELLECTUAL DISABILITY, AUTOSOMAL DOMINANT 53; MRD53
Parent terms: is a autosomal dominant intellectual developmental disorder
Evidence codes: IEA electronic annotation

Associated genes (1):
- unc-43 (Calcium/calmodulin-dependent protein kinase II association-domain domain-containing protein;Calcium/calmodulin-dependent protein kinase type II): implicated via orthology, IEA based on CAMK2A (Hsa)
